Organism: Dictyostelium discoideum
Source: Gene Ontology annotations
Aspect: cellular component
Evidence codes: IBA biological aspect of ancestor; IEA electronic annotation; ISS sequence or structural similarity

Genes annotated directly (3):
- DDB_G0278367 (hypothetical protein): part of, IEA; IBA
- DDB_G0283189 (hypothetical protein): part of, IEA; ISS; IBA
- ybl1: part of, IBA

GO term: epsilon DNA polymerase complex
A heterotetrameric DNA polymerase complex that catalyzes processive DNA synthesis in the absence of PCNA, but is further stimulated in the presence of PCNA. The complex contains a large catalytic subunit and three small subunits, and is best characterized in Saccharomyces, in which the subunits are named Pol2p, Dpb2p, Dpb3p, and Dpb4p. Some evidence suggests that DNA polymerase epsilon is the leading strand polymerase; it is also involved in nucleotide-excision repair and mismatch repair.
Identifier: GO:0008622
Synonyms: DNA polymerase epsilon complex
Parent terms: is a DNA polymerase complex; is a nuclear protein-containing complex; part of nuclear chromosome
